ICD10:C44
Homo sapiens, DISEASES (Jensen lab), knowledge channel; confidence from 1 to 5

Genes annotated directly (6):
- ACTB (actin beta): confidence 2, AmyCo
- ACTG1 (actin gamma 1): confidence 2, AmyCo
- KRT1 (keratin 1): confidence 4, AmyCo
- KRT14 (keratin 14): confidence 4, AmyCo
- KRT5 (keratin 5): confidence 4, AmyCo
- LGALS7 (galectin 7): confidence 2, AmyCo
